PDF (Homo sapiens): relations recorded in curated interaction databases

PDF interacts with A2M (IntAct/BioGRID) [PMID 28514442, 33961781]; ACTR5 (IntAct/BioGRID) [PMID 26496610]; ADAM21 (IntAct/BioGRID) [PMID 28514442]; ADAM33 (IntAct/BioGRID) [PMID 28514442]; ARHGEF11 (IntAct/BioGRID) [PMID 32203420]; BAG6 (IntAct/BioGRID) [PMID 26496610]; BBOX1 (BioGRID) [PMID 33961781]; BPNT1 (IntAct/BioGRID) [PMID 28514442]; BTF3 (BioGRID) [PMID 33961781]; CALM1 (BioGRID) [PMID 33961781]; CALM2 (BioGRID) [PMID 33961781]; CALM3 (BioGRID) [PMID 33961781]; CCL3 (BioGRID) [PMID 33961781]; CCNF (BioGRID) [PMID 33729478]; CENPA (IntAct/BioGRID) [PMID 26496610]; CETN1 (IntAct/BioGRID) [PMID 28514442, 33961781]; CRP (IntAct/BioGRID) [PMID 28514442, 33961781]; DDX39A (BioGRID) [PMID 32393512]; DEFA5 (IntAct/BioGRID) [PMID 28514442, 33961781]; ECEL1 (BioGRID) [PMID 33961781]; EFNA2 (BioGRID) [PMID 33961781]; ELFN2 (BioGRID) [PMID 33961781]; ENPP7 (IntAct/BioGRID) [PMID 28514442]; ERBB3 (IntAct/BioGRID) [PMID 26186194, 28514442]; ESR2 (BioGRID) [PMID 29509190].
PDF interacts with GKN1 (BioGRID) [PMID 33961781]; GPSM3 (BioGRID) [PMID 33961781]; GTF2E2 (BioGRID) [PMID 33961781]; HAUS2 (IntAct/BioGRID) [PMID 26496610]; HFE (BioGRID) [PMID 33961781]; HSCB (IntAct/BioGRID) [PMID 28380382]; IDS (BioGRID) [PMID 26186194]; IFNG (BioGRID) [PMID 33961781]; IL23R (BioGRID) [PMID 33961781]; KIF1B (IntAct/BioGRID) [PMID 28514442, 33961781]; MCOLN2 (BioGRID) [PMID 33961781]; MMP26 (IntAct/BioGRID) [PMID 28514442]; MOB2 (BioGRID) [PMID 33961781]; MRPS34 (IntAct/BioGRID) [PMID 28514442, 33961781]; MYO5B (IntAct/BioGRID) [PMID 27173435]; NPPA (IntAct/BioGRID) [PMID 28514442]; NRROS (IntAct/BioGRID) [PMID 28514442]; OLFM4 (IntAct/BioGRID) [PMID 26186194, 28514442]; P4HA3 (IntAct/BioGRID) [PMID 28514442, 33961781]; PARD6B (IntAct/BioGRID) [PMID 26496610]; PDE7A (BioGRID) [PMID 33961781]; PDGFRA (BioGRID) [PMID 33961781]; PROC (IntAct/BioGRID) [PMID 28514442, 33961781]; PRSS48 (BioGRID) [PMID 33961781]; PTCH1 (IntAct/BioGRID) [PMID 26186194, 28514442, 33961781].
PDF interacts with RAB24 (BioGRID) [PMID 33961781]; RAC1 (IntAct/BioGRID) [PMID 27173435]; RNASEH2B (IntAct/BioGRID) [PMID 26496610]; RNF7 (BioGRID) [PMID 33961781]; S100A2 (BioGRID) [PMID 33961781]; SCGB2A2 (BioGRID) [PMID 33961781]; SGTB (IntAct/BioGRID) [PMID 26496610]; SLC33A1 (IntAct/BioGRID) [PMID 26496610]; SPX (BioGRID) [PMID 33961781]; SRPRA (IntAct/BioGRID) [PMID 26496610]; SSMEM1 (BioGRID) [PMID 33961781]; STAT2 (BioGRID) [PMID 33961781]; TACC3 (IntAct/BioGRID) [PMID 26496610]; TFDP2 (BioGRID) [PMID 33961781]; TFR2 (IntAct/BioGRID) [PMID 28514442]; TGOLN2 (BioGRID) [PMID 35696571]; TMEM25 (IntAct/BioGRID) [PMID 26186194, 28514442, 33961781]; TSNAX (IntAct/BioGRID) [PMID 26496610]; UQCRFS1 (BioGRID) [PMID 33961781]; ZDHHC23 (BioGRID) [PMID 33961781]; ZPBP2 (BioGRID) [PMID 26186194].